GOBP_PROTEIN_COMPLEX_OLIGOMERIZATION
Mus musculus, MSigDB 2026.2.Mm, GO biological process

protein complex oligomerization

Exact source: GO:0051259

Members (318):
Ikzf4 Prph2 Opa1 C9 Polq Kctd12b Acot13 Kcns1 Defa17 Rom1 Zfp777 Snca Pxdn Arc Defa28 Kcng2 Aqp4 Sycp1 Cryz Defa27 Prmt1 Defa23 Abca3 Defa34 Nlrp1b
Ryr3 Defa3 Wdcp Trp53 Kcnc3 Usp16 Kcna10 Vwa1 Trp63 Mospd2 Pycard Letm1 Chmp2a Vstm5 Cyren Kcnd1 Adcy8 Itpr1 Clybl Gsdmd Kcnrg Kctd4 Krt10 Oxa1l Kctd13
Homer1 Shmt2 Nacc2 G3bp2 Isg15 Cth Stoml2 Acacb Fth1 Kctd3 Mat1a Kcnt1 Kcna1 Zfp746 Ripk2 Golga2 Mcoln1 Gls Kctd5 Oas1e Itpr3 Gnmt Ehd3 Trpm3 Kcng3
Kcna5 Krt1 Scara5 Blm Cpsf6 Ugt2b1 Kcnc1 Kcnj2 Ect2 Hsd17b8 Sigmar1 Iapp Defa40 Upb1 Rnf112 Grin2b Trp53bp1 Zdhhc1 Hgsnat Hsd17b10 Mavs Lrrc8c Slc1a5 Kcna7 Kcnv1
Farsb Hcn1 Nme4 Vasp Grin1 Dele1 Aldh9a1 Nlrp6 Nsf Kcng1 Ehd4 Vps35 Shkbp1 Kcna4 Prf1 Kctd14 Bcl10 P2rx7 Kctd2 Slc22a6 Trpm1 Tmem70 Acaca Kctd21 Kctd8
Hdac6 Atl1 Pkd2 Kctd18 Kctd10 Cd74 Crtc1 Kcns2 Tifa Sod2 Znhit6 Trpm4 Kcnc4 Kctd6 Rrm1 Rrm2 Lzts3 Cldn1 Defa26 Cutc Col6a1 Kcnb2 Aqp5 Stk4 Kctd9
Samd1 Jmjd6 Yme1l1 Farsa Atl2 Rbmxl1 Ski Kcnf1 Micu1 Cd2ap Crtc3 Defa2 Aqp11 B2m Slc9a1 Bend3 App Hscb Slc31a1 Peg10 Tnfaip1 Prmt8 Pex5 Ninj1 Kctd7
Gbp5 Aqp2 Bok Gria2 Zbtb1 Kcna3 Lrrc8d Tgm2 Prnd Thg1l Lrrc8a Comp Hprt1 Kctd16 Dnm1l Trim72 Basp1 Nlrc4 Oas1a Osbpl2 Defa31 Kcnc2 Ugt1a1 Mat2a Defa24
Ripor2 Cbr4 Alox5ap Cd247 Tmem120a Trpv5 Spast Kctd1 Ifih1 Kcna6 Shmt1 Evl Twnk Palb2 Kctd11 Oas1f Dnm1 Snupn Cdadc1 Als2 Mif Oas1d Otol1 Trpv1 Pdcd6ip
Nol3 Kctd17 Calhm3 Kcnn4 Samhd1 Slc1a2 Kcnj12 P2rx3 Nme3 Kcns3 Mcu Mcur1 Kcnb1 Kctd15 Glra3 Kcnv2 Sgtb Aldoa Aldh1a2 Aldh1a3 Fkrp Syt1 Crtc2 Appl2 Kcnd3
Tdo2 Nlrp3 Trpv6 Nme1 Slc22a1 Card11 Ugdh Kctd12 Fus Card9 Arhgap27 Ms4a1 Trpm7 Defa25 Mlkl Ehd1 Defa5 Prps2 Cep57 Kctd19 Kcna2 Defa30 Gria3 Fignl1 Oas1h
Ryr1 Best1 Rs1 Kcng4 Prnp Me1 Sgta Trim65 Mapt Calhm1 Alad Kcnd2 Elavl1 Pkd2l1 Cby1 Ssbp1 Mbl1 Zc3h12a Nudt21 Sting1 Trp73 Cpsf7 Stk3 Pkd1 Oas1c
Trpa1 Col1a2 Tk1 Tspyl5 Syp Nlrp1a Mpp2 Rnf135 Steap4 Ep300 Pnpt1 Apip Atl3 Trpm2 Trpm6 Itln1 Tmem120b Icam5
